Gene group: Myosins (MYO)
Species: Drosophila melanogaster
Database: FlyBase gene groups
Identifier: FBgg0000166
Child terms with annotated genes: Non-motor myosins (MYO-NM) (2); Myosin motors (MYO-M) (12)

Non-motor myosins (MYO-NM) (2):
dachs Mhcl

Myosin motors (MYO-M) (12):
ck didum jar Mhc Myo10A Myo28B1 Myo31DF Myo61F Myo81F Myo95E ninaC zip
